Organism: Homo sapiens
Source: GeneSigDB
Tissue: Lung
Study organism: Human
Platform: Agilent_HumanGenome
Source paper: PMID 19265129, Table11

Genes (41):
ADH1A, C16orf78, DFFB, BNC2, NLRP1, SOCS3, HTR3A, GLT1D1, LY96, JAK3, CALB2, PTGS1, MAF, NNMT, ANGPTL4, MAPK4, CD72, MYCT1, HMGCLL1, EBI3, PECAM1, LMTK1, KCNMB4, TNFRSF11A, PLA2G3,
HCG4, STAT3, TRIB3, SRPX2, TNXB, BCLAF1, FGF21, TNS1, IL21R, LCN2, CNN1, ABLIM3, EFNA1, OR51E2, TSKS, FGG

Signature: Lung_Noman09_43genes
Table I. List of genes that gave a reversal (partial or full) of expression under STAT3 inhibitiona a Using GenMAPP2 analysis  a list of genes was created that gave a reversal under STAT3 inhibition. MeanHYP  mean hypoxia in absolute numbers; MeanSTAT  mean STAT inhibition; and meanHYPXSTAT  product meanHYP   meanSTAT should give indication on the expression between normoxic cells and hypoxic cells with STAT inhibition. b Genes related to cell death. c Genes up-regulated. d Genes down-regulated.
